# PMC8892029-mmc1.xlsx-Shared Down-101 Common Elements In Rdown Adown And Odown

Organism: Homo sapiens
Source: Enrichr library Rummagene signatures
Set type: gene sets mined from supplementary tables of open-access papers
Resource: https://rummagene.com/

Labelled down (100):
EBF1, ID2, KIF20A, PCSK9, STOM, DHCR7, INSIG1, SMC1A, GNG2, DKK1, BORCS6, DBI, RBMX, KIF4B, ENDOG, HMGN3, GMPPA, TK1, SMTN, HOXC9, LY6K, KIF20B, PEG10, CENPW, CENPM,
HMGB3, PTTG2, TSPAN13, SGO2, GTSE1, FDPS, MMAB, TMEM97, LIG1, U2AF2, GMPPB, BIRC5, ANP32E, PTTG3P, CCDC34, MCM5, H2AX, CDKN2C, FADS2, SMAD6, CDK2, HOXC6, SLC39A7, PRADC1, ISOC2,
PPP2R5D, GPRC5B, NCAPH2, IRX2, PSRC1, VAT1L, KIFC1, KIF4A, CDCA3, NUF2, NRM, SQLE, ATOH8, MLEC, PTTG1, EPHB3, CKS2, CENPE, ACAT2, TUBB3, SUV39H1, JPT1, FDFT1, CRELD2, SH3RF2,
RANBP1, SAC3D1, SCD, SSX2IP, BUB1, NRGN, NSDHL, HMGCR, HMGCS1, ANG, PDE7B, EPM2AIP1, SIVA1, LRRC4, FASN, EBP, CDK2AP2, RRBP1, NCAPD2, SFN, SDF2L1, ALYREF, TBC1D8B, MVD, MSMO1

Study: PMC8892029
